Plasmacytoid dendritic cell(pDC), Rectum
Homo sapiens, CellMarker 2.0

Cell Ontology: CL:0000784
Papers: Single-Cell Transcriptional Survey of Ileal-Anal Pouch Immune Cells From Ulcerative Colitis Patients. Gastroenterology 2020 (PMID 33359089)
Tissue: Rectum
Condition: normal

Marker genes (3):
- CCDC50 (coiled-coil domain containing 50): experiment (PMID 33359089)
- IRF7 (interferon regulatory factor 7): experiment (PMID 33359089)
- PLAC8 (placenta associated 8): experiment (PMID 33359089)
